Organism: Xenopus tropicalis
Source: Alliance of Genome Resources disease annotations
Evidence codes: IEA electronic annotation

Associated genes (2):
- fzd4 (frizzled class receptor 4): implicated via orthology, IEA based on Fzd4 (Mmu)
- ndp (norrin cystine knot growth factor NDP): implicated via orthology, IEA based on NDP (Hsa), Ndp (Mmu)

Disease: Norrie disease
A syndrome characterized by degenerative and proliferative changes of the neuroretina resulting in congenital blindness along with progressive mental disorders in about 50% of patients and sensorineural deafness in about 33% of patients, and that has material basis in mutation in the NDP gene on chromosome Xp11.
Identifier: DOID:0060844
Synonyms: Anderson-Warburg syndrome; atrophia bulborum hereditaria; Congenital Progressive Oculo-Acoustico-Cerebral Degeneration; Episkopi blindness; Fetal Iritis Syndrome; ND
Parent terms: is a West syndrome; is a X-linked recessive disease; is a blindness; is a nervous system disease
